abnormal hyaloid artery morphology
Mus musculus, Mouse Genome Informatics, Mammalian Phenotype annotations of single-gene genotypes

any structural anomaly of the artery which arises from the dorsal ophthalmic artery and enters the eye cup through the optic (choroid) fissure; the hyaloid artery is contained within the optic stalk of the eye, extends from the optic disc through the vitreous humor to the lens, and serves to supply nutrients to the developing lens in the growing fetus; it usually regresses (around 2 weeks after birth in mice and before birth in humans), with its proximal portion remaining as the central artery of the retina; regression of the hyaloid artery leaves a clear central zone through the vitreous humor, called the hyaloid canal or Cloquet's canal

Identifier: MP:0012537
Synonyms: abnormal arteria hyaloidea morphology
Parent terms: is a abnormal eye development; is a abnormal eye vasculature morphology
Child terms with annotated genes: persistent hyaloid artery (5)

Genes whose perturbation gives this phenotype (2):
- Notch2 (notch 2): Notch2<tm1Grid>/Notch2<tm1Grid> PMID:11171333
- Vsx2 (visual system homeobox 2): Vsx2<or-J>/Vsx2<or-J> PMID:827941

Further genes annotated to more specific terms (5):
Ahr, Cryba1, Mcph1, Sema3e, Socs7
